Organism: Homo sapiens
Source: Probes & Drugs

Targets (9):
- PHKA2 (phosphorylase kinase regulatory subunit alpha 2): biochemical pActivity 4.8
- ALDH1A1 (aldehyde dehydrogenase 1 family member A1): biochemical pActivity 4.9
- RAB9A (RAB9A, member RAS oncogene family): biochemical pActivity 6.5
- ALOX15 (arachidonate 15-lipoxygenase): biochemical pActivity 4.5
- SMN1 (survival of motor neuron 1, telomeric): biochemical pActivity 5.65
- TP53 (tumor protein p53): biochemical pActivity 5.7
- GAA (alpha glucosidase): biochemical pActivity 4.25
- NPC1 (NPC intracellular cholesterol transporter 1): biochemical pActivity 6.4
- TGR: biochemical pActivity 4.4

Compound: WAY-625780
